Transcription factor: ZNF141 (zinc finger protein 141)
Species: Homo sapiens
Database: ChEA3 tissue library, skin
Content: genes co-expressed with the factor in samples of this tissue

Co-expressed genes (300):
CTD-2554C21.2, ZNF43, MDM4, ZNF814, RP11-1023L17.1, ZNF121, ZNF788P, ZNF506, ZNF101, NKTR, ZBTB37, MPV17L, PPIP5K2, ZNF519, CENPC, ANKRD36, ZNF850, TUT4, HELB, SCAF11, RNF125, ATF7IP2, TMEM161B, LHFPL5, SMAD2,
DCAF16, NAIP, SLC2A5, TIGD1, ZNF280D, N4BP2L2, MGA, AGO3, BRWD1, ZNF844, ELMO1, ZNF714, PTBP2, BAZ2B, ZNF891, DMTF1, OLA1P3, RIF1, RP11-252A24.2, TEX9, GALR1, SLC24A2, SCAI, NIBAN3, ZNF107,
ZNF8, RBM39, SERPINA10, ZNF587, CEP43, USP8, ALG11, PTPN4, CPLANE1, KMT2C, RP3-449O17.1, RP11-124L9.2, JMJD1C, ZNF708, MON2, ATRX, RP11-1264N5.1, RGPD5, FGF13, AFG2A, MKLN1, N4BP2, SLC19A3, PIK3C3, ZNG1A,
ZNF253, RP11-453N18.1, AP000769.1, ZNF780B, SCAND2P, SHROOM4, MBD5, AKAP9, BIRC6, RP11-484L7.2, ATP6V0A2, AP3B2, UBR5, SREK1, ADGRV1, C12orf76, BMS1P2, TRPM3, CCDC30, CAPS2, PHIP, SLC60A2, C4BPB, PCDHA4, GTF2H2,
ZNF765, UNC80, ZNF644, ANKRD36B, GUSBP2, ZNF154, AC008072.1, ZNF594, VPS13C, ZNF738, PNISR, ZNF562, ZNF670-ZNF695, POU2F1, SCART1, CCDC144BP, POU5F2, F2RL3, PCDHA9, RP11-9J18.1, ZNF626, FUBP1, ZNF431, CTCFL, ATCAY,
ZFP14, ERVW-1, AP4S1, ZNF675, RICTOR, TPTEP1, MED28, EDRF1, ZNF33B, ZNF674, IGFL4, CCDC125, ZNF207, ELF2, COA1, LRP6, IYD, ARHGAP28, DLEU1, ATF7IP, POLR1HASP, ATR, GPATCH2L, BMS1P1, MYSM1,
KNTC1, MAPKAPK5, TTC14, YAF2, KANSL1, AKAP5, PDE6A, MCF2L2, ZNF442, EYS, SENP7, KATNAL2, OPRD1, MDN1, SPATA6L, CTD-2311M21.2, UGGT2, BPTF, INO80D, KIF6, ZNF254, ANKRD36C, TNRC6B, STARD9, DMAC2L,
GADL1, CCDC14, DPY19L3, RP11-169L17.3, ZNF37BP, CYB5R4, TMC2, ZNF557, ZNF724, WDR17, C8orf34, ACOT11, TVP23C, ZNF529, SPIB, TOR1AIP2, SCLY, GTF2IRD2, COL28A1, CEP192, ZNF549, ARHGAP11B, PHF14, KCNB1, THADA,
ASPA, SMG1, HERC2P9, CHST6, ZNF430, BOD1L1, RABGAP1L, ZNF766, SSTR2, UBN2, ZNF826P, KANSL1L, ZNF383, SMG1P1, ARID1B, PCDHA10, RO60, SLC1A6, BCLAF3, ALG10B, RRN3P1, GOLGA2P5, PHF3, PARGP1, CNKSR3,
C2orf92, ZNF90, HELLS, LCN15, NBEA, MMS22L, SUCLG2P4, METTL8, FAM227A, SPATA31C1, IL12RB1, EXOSC6, STAG3L5P, USP34, SLC14A2, TMEM213, TOGARAM2, ICE2, CAPS, PTGR2, ZNF124, FAM47E, LY9, SLC35E3, SFXN2,
SHPRH, ZC3H6, ZNF382, SMYD4, ATM, RBM28, PFN1P2, RP11-307A17.2, LINC02210, EFCAB12, TRIM52, NOPCHAP1, GCC2, LRCH3, ART3, ZNF681, ACSM2A, ZNF169, ZNF808, AC024560.3, ANKRD12, TRMT9B, ZNF445, ITPR2, SSBP2,
ZNF417, TMEM67, ZNF451, GULP1, ASH1L, RALGAPA1, SRSF11, ZNF397, RPS6KA5, ANXA13, TPP2, ZNF429, DYNC2H1, RPAIN, PIAS2, SMG1P3, ZNF493, EML6, RAPGEF6, NANOG, KIAA2012, KMT2A, ACAP1, THOC2, C2orf81
